GO term: pyridoxamine phosphate oxidase activity
Species: Candida tropicalis MYA-3404
Database: Gene Ontology annotations
Description: Catalysis of the reaction: pyridoxamine 5'-phosphate + H2O + O2 = pyridoxal 5'-phosphate + NH4+ + H2O2. This activity can also oxidize pyridoxine 5'-phosphate to pyridoxal 5'-phosphate + H2O2.
Identifier: GO:0004733
Parent terms: is a oxidoreductase activity, acting on the CH-NH2 group of donors, oxygen as acceptor
Aspect: molecular function
Evidence codes: IEA electronic annotation

Genes annotated directly (2):
- CTRG_03198 (pyridoxal 5'-phosphate synthase): enables, IEA
- PDX3 (pyridoxamine-phosphate oxidase): enables, IEA
